Organism: Mus musculus (genes given as human orthologs)
Source: Harmonizome dataset ENCODE Histone Modification Site Profiles
Set type: histone modification site profile
Association: gene-histone modification site profile associations by modification of histone near gene in cell line
Measurement: histone DNA-binding by ChIP-seq

Genes (406):
MRPS18A, VAV1, HLA-DOB, PHF8, RNPS1, GNL3, CUTA, TULP4, HSP90AB1, TBC1D25, TUBB, FUT1, PDGFRB, MARCHF2, DUSP1, WSB1, KLHL15, SPI1, KLHL12, TSPO2, SAPCD1, SKIC2, MAN2A1, ACOT2, CCDC157,
CPT2, SELENBP1, ZNF213, ENPP4, SPAST, SLC39A14, SNX9, PIGQ, CHD8, YPEL5, PGLYRP2, SFMBT1, ECI1, IER3, LZTFL1, BTNL10P, SERAC1, PPP2R5D, CREBRF, MSH5, CEBPZ, RPS6KA2, SLC22A3, MRPL14, DDX39A,
KIF4A, ENPP5, RPL3L, FGF21, PDPK1, LUC7L, PKIG, TLCD5, HAAO, GPR174, UNKL, PRR15L, LONP1, NCKIPSD, TEAD2, HEXIM2, AKAP8, ATP6V0C, TBC1D5, PSMB9, CCNB1, ILRUN, RICTOR, KLF5, KCTD20,
SLFN14, AGPAT1, YJU2, TWSG1, ZNF665, PPP1R18, TMEM63B, SSH2, TSLIG3A, NFKB1, CHAF1A, ATRIP, REEP4, GLTPD2, POLDIP2, SIN3A, TUBG1, TBC1D24, RHAG, BYSL, FAM78A, PI16, NTHL1, MAPKAPK3, AXIN1,
SLC35A2, MLLT1, CLPP, ORMDL3, MAP2K1, HDAC5, RETREG3, ADAMTS10, AIF1, TAPBP, ATP6V0E1, KLHDC3, RAB13, RNF13, BIRC6, PLCL2, CCS, CCDC92, TMEM232, NUSAP1, KIFC1, TOMM6, NTN3, RNASE6, ATF6B,
TREML2, PFDN6, SMCHD1, ABCF1, LRPPRC, MBTPS2, GRAP2, KHSRP, FANCE, ZBTB22, ARHGAP4, MRPL28, CALM2, NEURL1B, MAP4K3, STKLD1, REM2, SYNJ2, P2RX1, ZNF664, LCLAT1, ATP6V1E2, STAT5B, WARS1, SLC22A4,
LPIN2, BKGD, LARS1, PPARD, KLHL11, CKS2, CCDC87, GTF2F1, PHKA2, VAPA, BOLA1, MYL12A, SPDYA, METTL26, HLA-A, ZRSR2, TRMT13, CUL7, POLH, GCH1, HAGH, ZFAND3, BTBD9, NDC80, NPRL3,
DDX11, HLA-DMB, TCP11L1, SAT2, CCDC120, FBXW11, TBC1D22B, RRP1B, OIP5, LST1, NHLRC4, TRIM26, DPCD, S1PR5, FBXO33, CRB3, PPP1R21, UBASH3A, SRBD1, PHYHD1, LNPEP, MORN2, UQCC4, DNAJC1, TFEB,
ITPR3, SAFB2, TSPAN5, GCK, ACAT2, CD3D, ATP2A1, GTPBP2, SCAF8, CPA3, PRNP, ZNF445, DHX57, MIR222, UBE2I, CCDC134, ZFP3, MMP27, LY6G6F, PIP4K2A, COX7A2L, AKAP8L, PDZD11, PIM1, GAL3ST2,
FCER1A, PPP1R1B, BAK1, PRRC2A, C6orf47, CATSPERD, ARHGDIG, WDR43, FOXN2, NFKBIE, CCR2, BRD4, C6orf136, CCR3, PPP2R1A, ELOB, TEDC2, SLC25A23, DHX16, HACD3, CMTR1, HID1, TIPE1, YPEL2, AFF3,
CHD1, TREML1, MEA1, DECR2, CCND3, TASL, PRDM10, SAFB, SPON2, LEMD2, MIR219A1, TMEM242, IL4, TMEM217, GRM4, TAP1, MOCS1, CHP1, SLC30A6, HOXC9, OCRL, ANKRD12, ERGIC1, LDLRAD1, RNF185,
TRIM11, TFB1M, PDYN, SOS1, AARS2, FEZ2, SQSTM1, REXO2, AK3, PADI2, CD3G, TMEM95, PBRM1, MTCH1, ITGB7, EZR, ZNF761, SRPK1, NRM, PJA2, SUPT3H, ARID1B, CDKL4, KCTD11, BIRC5,
QKI, CUL5, PKD1, HOXB13, CDC5L, FAM120B, DVL2, NDUFV2, GPANK1, SF3A1, TRAF7, NDUFAF7, DDX39B, POLL, ATL2, TMEM170B, PARG, SFT2D1, PTP4A2, CBS, WDR25, EIF2AK2, FPR1, USP49, KRI1,
HEATR5B, HLA-G, AGGF1, WDR46, SEC11A, TMEM202, STRN, E4F1, CDC42SE2, SGO1, CFAP20, RIPPLY3, VMA12, MYL12B, ESD, MTA3, GPR132, MAP3K4, NUDT3, ZBTB14, RASD1, MCFD2, VEZF1, GM2A, IL13,
BNIP1, BRPF3, RAB25, TMPRSS12, PDCD2, FAHD1, ZDHHC14, VILL, TSC2, ALAS2, DNAJC13, BICRAL, FAM133B, ZNF346, SEC24A, ZBTB9, RPP21, DENND1C, CD320, ABCB7, TAF1D, SUV39H1, MARK3, PDE6G, BEX4,
PSMB8, NELFE, FYRD1, TNF, DENND4A, TIMM23, XPO5, SLC29A1, PIGA, PLIN3, GPATCH11, MDC1, PKMYT1, PIK3CB, SEPTIN1, FOXRED1, RING1, RIPPLY1, LY6G5B, ARHGAP9, BLTP3A, B3GALNT2, MAD2L1BP, NDST2, PDIA2,
GPSM3, C5orf24, CSNK2B, PLXNA3, SRPRA, STX4

Gene set: H3K4me1_MEL cell line_mm9_1
